Structure: T6 annulus fibrosus
Species: Mus musculus
Database: Alliance of Genome Resources curated wild-type expression
Identifier: EMAPA:19507
Parent terms: is a annulus fibrosus; part of T6 intervertebral disc
Aspect: anatomical structure

Genes expressed here (1):
- Cdh2 (cadherin 2): (TS23, RNA in situ) PMID:21267068
